Organism: Mus musculus
Source: miEAA, miRBase Seed family mature

microRNAs (1):
- mmu-miR-3960

microRNA set: GCGGCGG
